Organism: Homo sapiens
Source: Harmonizome
Gene-disease associations sourced from curated repositories, GWAS catalogues, animal models and the scientific literature

## Thoracic Discitis
Genes: HLA-B

## Vision Impairment And Blindness
Genes: HTRA1

## Flexion Contracture Of The 2Nd Toe
Genes: BCOR

## Renin-Dependent Hypertension
Genes: AGT, GJA5

## Ketoacidosis Due To Acute Alcohol Intoxication
Genes: ALB

## Streptococcal Sore Throat
Genes: GALNS, GAST, HLA-DRB1, MYOM2, PAGR1

## Hepatic Fibrosis And Cirrhosis
Genes: AFP, GNMT, IDO1, NR3C2

## Best Vitelliform Macular Dystrophy, Multifocal (Disorder)
Genes: BEST1, ERG

## Fibrous Dysplasia Of Bone With Intramuscular Myxoma
Genes: GNAS, SMUG1

## Infective Meningitis
Genes: CSF2, LAMC2, S100B

## Erosive Oral Lichen Planus
Genes: IL17A, IL23A

## Nasopalpebral Lipoma Coloboma Syndrome
Genes: ZDBF2

## Coloboma
An eye disease characterized by missing pieces of tissue in structures that form the eye, such as the iris, retina, choroid or optic disc. (Human Disease Ontology, DOID_12270)
Genes: MITF, SALL2, YAP1

## Familial Spontaneous Pneumothorax
Genes: FLCN

## Achondroplastic Dwarfism
Genes: FGFR3

## Salmonella Bacteraemia
Genes: STAT4

## Factor Ii Mutation
Genes: F5, MTHFR

## Lipoma, Somatic
Genes: MEN1

## Chromosome 1, Monosomy 1P
Genes: ALPL, ERBB2, IDH1, IDH2, MYCN, TP53

## Absent Mastoid
Genes: ATRX

## Long-Chain Dicarboxylic Aciduria
Genes: CPT2

## Absent Pigmentation Of The Ventral Chest
Lack of skin pigmentation (coloring) of the anterior chest. (Human Phenotype Ontology, HP_0007542)
Genes: KIT, SNAI2

## Sphincter Of Oddi Dyskinesia
Genes: CFTR, CTRC, PRSS1, SPINK1

## Gastritis H Pylori
Genes: MALT1, MGMT, NOS2, ODC1, UCN

## Benign Struma Ovarii
Genes: BRAF, NRAS, PCM1, RAF1, ZHX2

## Renal Artery Occlusion
Genes: ADM, BMP7, XDH

## Seminal Vesicle Adenocarcinoma
A male reproductive organ cancer that derives_from epithelial cells of glandular origin. (Human Disease Ontology, DOID_14545)
Genes: KLK3

## Refractory Rhabdomyosarcoma
Genes: CDK4

## Melorheostosis
An osteosclerosis that has_material_basis_in a mutation of the LEMD3 gene which results_in a hyperdense bony cortex. (Human Disease Ontology, DOID_4253)
Genes: COL3A1, LEMD3, MAP2K1, TGFBI

## Transitional Cell Carcinoma Of Kidney
Genes: PLK1


Collection: DisGeNET Gene-Disease Associations
